Organism: Homo sapiens
Source: Harmonizome dataset ChEA Transcription Factor Binding Site Profiles
Set type: transcription factor binding site profile
Association: gene-transcription factor binding site profile associations from low-throughput or high-throughput transcription factor functional studies
Measurement: association by data aggregation

Genes (690):
AAK1 ABCA10 ABCA4 ABCC1 ABLIM1 ACAD10 ACOT7 ACTR1B ACVR1B ACVRL1 ADAMTS6 ADAMTS9 ADAMTSL1 ADAR ADCK1 ADIPOR1 AFAP1L1 AGO2 AKAP13 AKAP5 ALDH2 ALDOA AMFR AMPD3 ANGPT2
ANKMY1 ANKRD1 ANO4 ANPEP ANXA11 ANXA3 AP2A2 ARAP3 ARB2BP ARFGEF2 ARHGAP20 ARHGAP22 ARHGAP23 ARHGDIB ARHGEF11 ARHGEF15 ARID1A ARID4B ARL11 ARL13B ARL6IP5 ART4 ARV1 ASAP2 ATF6
ATG4C ATP1A1 ATP6V0A1 ATP6V0E1 ATP9A ATXN7 B3GNT8 B4GALT1 BCAR3 BCL2L11 BCR BLCAP BMS1 BNC1 BOP1 BRAP BRD3 BTBD10 BTG1 BTG2 C17orf58 C1QTNF6 C4orf36 C4orf46 C5orf24
C8orf76 CA14 CACNA1C CAPN1 CAPN13 CAPN2 CBFA2T3 CCDC12 CCDC9B CCM2 CCND2 CCNL1 CCPG1 CCRL2 CD109 CD59 CDH5 CDKL1 CDKN2B CEP126 CEP85L CFAP161 CFLAR CHD1L CHD3
CHD9 CHEK2 CLBA1 CLCN3 CLDN12 CLDN14 CLDN5 CLK1 CLN8 CLPB CMPK2 CNOT1 CNOT6L CNOT7 COA1 COLEC12 COMMD9 CRIP1 CRK CRYGC CRYZL1 CSF3 CSGALNACT1 CSRP1 CTDSP1
CTDSPL CTNNBL1 CTR9 CXADR CXCL2 CXCL8 CYB561 CYB5D1 CYTH1 DAAM1 DAB2 DCAF17 DCBLD1 DCTN1 DCTN6 DDAH1 DDX41 DDX47 DERA DHCR24 DHH DHRS1 DHRS7B DHX33 DIO2
DIPK2B DLGAP1 DMAC2 DNAJC16 DOCK10 DOCK9 DPP4 DR1 DSE DST DTL DTX4 DUSP2 DUSP5 DYSF EAF1 ECE1 EDEM2 EDN1 EDN2 EEF1A1P11 EEF1G EFCAB14 EFEMP1 EFHB
EFNA3 EGFL7 EHD1 EIF3J ELF1 ELK4 ELMO1 ELMOD2 ELOVL5 EMCN ENG ENO3 EPB41L4A EPHB4 EPS8L3 ERG ERI3 ERRFI1 ERVFRD-1 ETFDH ETV6 EWSAT1 EXOG EXTL2 FABP4
FADD FAM110A FAM124B FAM131A FAM168A FAM20B FAM32A FAM81A FBXL9P FBXO42 FBXO43 FGD4 FHL3 FKBP1A FLI1 FLJ20712 FLJ39095 FNIP2 FOCAD FOS FRMD4A FRMD4B FRY FSIP1 FSTL1
FZR1 G3BP2 GAB2 GABARAPL1 GADD45A GATA6 GBP2 GCNT2 GGPS1 GJA3 GLRX2 GNS GPATCH2 GPR108 GPR137 GPRC5A GPT2 GRB2 GTF2IRD1 H4C4 HAO1 HAPLN3 HBA2 HDAC7 HDGFL3
HES1 HHEX HHIP HIBCH HINT1 HIVEP1 HK1 HMG20B HNRNPA1L2 HPN HSF1 HSPG2 HTR2B HTR5A ICAM2 IDS IER5 IFITM2 IGFBP1 IL12RB2 IL13 IL20RB INO80 INPP5F INSIG1
INTU IPO11 ISCA2 ITGA2 ITGAV ITGBL1 ITPR3 ITSN1 JARID2 JCAD JUP KAT7 KBTBD12 KCNMA1 KDM1A KDM2A KDM2B KIAA1217 KIF12 KIF1B KLC2 KLF17 KLF6 KLHL3 KLHL6
KLRC3 KMT5C KRT18 KRT18P13 KRT7 KRT80 LAMA4 LAMB1 LAMB3 LAPTM4A LARP1B LATS1 LCNL1 LDHAL6A LDLRAD3 LEPR LIMA1 LIMCH1 LINC00161 LINC01565 LINC02902 LINC02913 LMBR1 LMNA LMOD3
LNPK LOC100049716 LOC100128288 LOC100129104 LOC100129233 LOC100130531 LOC100130938 LOC100132240 LOC100132781 LOC219688 LOC286068 LOC399898 LOC441178 LOC643014 LOC644277 LOC645967 LOC646626 LOC728602 LOC728730 LOC728975 LPAR5 LRBA LRIG2 LRRC42 LRRC8A
LRRFIP2 LSM11 LSMEM1 LYL1 LYPD6 LYVE1 MAGEA4 MAGI1 MAGI3 MAMLD1 MAP4 MAP4K4 MAPK13 MAPK14 MAPRE2 MARCHF3 MARCHF7 MAST4 MBNL1 MBOAT7 MBP MCFD2 MDFIC MECP2 MEF2C
MEGF9 MELTF MERTK METTL6 MFNG MGLL MGP MICAL2 MIDEAS MKKS MMP24 MOGAT1 MPG MPHOSPH9 MPP4 MRGPRX2 MRPL1 MRPL46 MRPS11 MSMP MST152 MT2A MTMR2 MTRF1L MTRFR
MUC3A MYCNOS MYCT1 MYL12A MYO1C MYO1E MYORG NAA38 NABP1 NAV2 NCK1 NEK1 NEMF NFIB NFKB1 NHS NIF3L1 NMT2 NNMT NOCT NOL8 NOP58 NPC2 NR3C1 NSMCE2
NSUN6 NT5DC4 NTNG2 NUDCD3 NUMB ODF2 OGFRL1 ORAI3 PACSIN2 PAFAH2 PALD1 PCK2 PCSK9 PCYT2 PDCD1LG2 PDCL PDE2A PDE7B PDXDC1 PDXK PEAR1 PEX7 PFN1 PHF12 PHLDB1
PHLDB3 PICALM PIK3C2A PIK3CA PIK3IP1 PIK3R1 PIP4K2A PISD PKIG PKM PLA2G12B PLA2G2C PLAT PLAU PLD1 PLEK2 PLEKHA5 PLSCR2 PLSCR4 PLVAP PLXNB3 PNPLA1 POLR3B PPA1 PPARD
PPFIA3 PPFIBP2 PPP1R15A PPP1R16B PPP1R2 PPP4R1 PPP6R3 PRELID2 PRKAB1 PRNT PRPF38B PRPSAP1 PRR14L PRUNE2 PRXL2A PSAP PSTK PTGFRN PTGR1 PTGR2 PTK2B PTPN12 PTPRB QPCT RAB11A
RAB20 RAC2 RALB RAP1B RAPGEF2 RARA RASA3 RASAL2 RASSF3 RBM27 RCSD1 RFESD RGS20 RGS3 RHBDF1 RMDN3 RNF144B RNF149 RNF217 RNF220 RNF222 ROBO4 RPL23 RPL31P43 RPL9P2
RPLP0P10 RPS6KA2 RUNX1 S100A11 SAMD14 SAP30L SCAF11 SCAMP5 SCMH1 SDCBP SDE2 SEC14L2 SEC16B SEPTIN9 SERPINE1 SFXN3 SGMS1 SH2D3C SH3BP4 SH3RF1 SHE SLC1A5 SLC25A45 SLC25A5P7 SLC26A8
SLC2A12 SLC30A7 SLC35E4 SLC37A3 SLC41A2 SLC44A1 SLC45A4 SLC9A1 SLFN5 SMARCA5 SMC6 SMG7 SNAI2 SNORA50C SNPH SNX19 SNX6 SORBS2 SORBS3 SPARC SPNS2 SPOP SPRY4 SPTAN1 SRD5A3
SRP72 SRSF5 ST3GAL6 STAB1 STARD13 STARD8 STC1 STIM1 STK11 STK39 STK40 STX11 STX3 STXBP3 SYF2 SYNJ2 SYNPO SYNRG TAL1 TANC1 TAOK3 TAS2R5 TBL1XR1 TCEA2 TCF4
TEX2 TFPI TGFB2 TGM2 THEM5 THNSL1 THSD4 TIPE1 TKFC TLR4 TM4SF1 TM6SF1 TMBIM1 TMCO2 TMEM101 TMEM64 TMEM88 TMPRSS7 TNFRSF11A TNFRSF14 TNFSF10 TNPO2 TP53INP2 TRAF3IP2 TRAK1
TRAM2 TRAPPC2B TRIM25 TRIM56 TRIQK TRPM6 TSEN34 TSPYL4 TTC13 TTC7A TVP23C TXK TXNIP UBA3 UBA5 UBR4 UBXN10 UBXN11 URGCP URM1 USF1 USP10 USP22 USP54 UVRAG
VAMP5 VAPA VAV3 VLDLR VPS13A VPS37A VPS54 VTI1A VWA8 VWF WBP2 WDR1 WDR33 WDR36 WDR38 WWP1 XPA XPC XRCC2 YAE1 YARS1 YIF1B YLPM1 ZBTB37 ZBTB38
ZC2HC1A ZC3H8 ZCCHC2 ZFPM1 ZFPM2 ZG16B ZNF322 ZNF546 ZNF669 ZNF670 ZNF737 ZNF792 ZSCAN26 ZSWIM5 ZXDC

Gene list: GATA2-21666600-HMVEC-HUMAN
Study: PMID:21666600
